Relations of Homo sapiens RAX2 in curated interaction databases, through Pathway Commons

RAX2 interacts with CRX (IntAct/HPRD) [PMID 15028672].